Transcription factor: Zfpm1 (zinc finger protein, multitype 1)
Organism: Mus musculus
Source: TFLink, small- and large-scale evidence (part 2 of 2)

Targets, continued:
Mto1, Mtpap, Mtpn, Mtr, Mtres1, Mtrex, Mtrf1l, Mtrr, Mtss1, Mttp, Mtx1, Mtx3, Muc1, Mul1, Mus81, Mutyh, Mvb12a, Mvk, Mxi1, Mybl2, Mycbp, Mycbp2, Myh9, Myl12a, Myl12b,
Myl4, Myl6, Myl6b, Myo18a, Myo1f, Myo1g, Myo9a, Myo9b, Mysm1, Mzf1, Mzt1, Mzt2, N4bp1, N4bp2l2, Naa10, Naa12, Naa16, Naa20, Naa30, Naa35, Naa40, Naa60, Nabp1, Nabp2, Nacc1,
Nadk2, Nadsyn1, Nae1, Naf1, Naga, Nagk, Naip2, Naip5, Nampt, Nanp, Nans, Nap1l4, Napa, Napg, Napsa, Nars1, Nat10, Nat8f1, Naxd, Naxe, Nbas, Nbeal1, Nbeal2, Nbr1, Ncapd2,
Ncapg2, Ncbp1, Ncbp2, Ncbp2as2, Ncbp3, Nceh1, Ncf1, Nckap1, Nckipsd, Ncln, Ncoa2, Ncoa5, Ncstn, Ndc1, Ndc80, Nde1, Ndel1, Ndor1, Ndrg1, Ndrg3, Ndufa10, Ndufa11, Ndufa12, Ndufa13, Ndufa3,
Ndufa5, Ndufa7, Ndufa9, Ndufab1, Ndufaf1, Ndufaf2, Ndufaf4, Ndufaf5, Ndufaf7, Ndufb10, Ndufb2, Ndufb3, Ndufb4, Ndufb5, Ndufb6, Ndufb7, Ndufb8, Ndufb9, Ndufc1, Ndufs1, Ndufs2, Ndufs3, Ndufs4, Ndufs5, Ndufs6,
Ndufs7, Ndufs8, Ndufv1, Ndufv2, Ndufv3, Necap2, Nectin1, Nedd1, Nedd4, Nedd8, Nedd9, Neil1, Nek1, Nek11, Nek4, Nek7, Nek9, Nelfa, Nelfb, Nelfcd, Nelfe, Nemf, Nemp1, Nemp2, Neu1,
Neu3, Neurl2, Neurl4, Nfat5, Nfatc2ip, Nfia, Nfkbib, Nfkbil1, Nfkbiz, Nfrkb, Nfs1, Nfu1, Nfx1, Nfxl1, Nfya, Nfyb, Nfyc, Ngrn, Nhp2, Nicn1, Nif3l1, Nifk, Nin, Ninl, Nip7,
Nipa2, Nipsnap2, Nipsnap3b, Nit1, Nkap, Nkapd1, Nkiras1, Nkiras2, Nktr, Nle1, Nlgn2, Nmbr, Nme1, Nme5, Nme6, Nme7, Nmnat1, Nmt1, Nmt2, Nnt, Noa1, Noazfp, Nob1, Noc2l, Noc3l,
Noc4l, Nol10, Nol11, Nol12, Nol6, Nol7, Nol8, Nol9, Nolc1, Nom1, Nomo1, Nono, Nop10, Nop14, Nop2, Nop53, Nop58, Nopchap1, Nosip, Npat, Npc1, Npc2, Npcd, Nploc4, Npm3,
Nprl2, Nr1d1, Nr1h2, Nr1h3, Nr2c2ap, Nr3c2, Nras, Nrf1, Nsa2, Nsd2, Nsd3, Nsf, Nsfl1c, Nsl1, Nsmce1, Nsmce2, Nsmce3, Nsrp1, Nsun3, Nsun4, Nsun5, Nt5c, Nt5c3, Ntan1, Nthl1,
Ntmt1, Ntng2, Ntpcr, Nub1, Nubp2, Nubpl, Nucb1, Nucks1, Nudc, Nudt1, Nudt13, Nudt19, Nudt4, Nudt5, Nudt6, Nudt9, Nuf2, Nufip1, Numb, Nup107, Nup133, Nup153, Nup155, Nup188, Nup205,
Nup214, Nup35, Nup42, Nup43, Nup50, Nup54, Nup58, Nutf2, Nvl, Nwd1, Nxf1, Nxt1, Nxt2, Oaf, Oard1, Oat, Obi1, Ocel1, Ociad1, Odad1, Odad3, Odf2l, Odr4, Ofcc1, Oga,
Ogdh, Ogfr, Ogg1, Ogt, Olfml3, Oma1, Opa1, Opn3, Or12j3, Or2y11, Or2y6, Or4c3, Or51v14, Or5m13, Or6c2b, Orc1, Orc3, Orc4, Orc5, Ormdl1, Ormdl2, Ormdl3, Osbpl11, Osbpl2, Osbpl5,
Osbpl7, Osbpl8, Osbpl9, Oser1, Osgin2, Ost4, Ostm1, Otub1, Otud3, Otud4, Otud6b, Otulin, Ovca2, Oxa1l, Oxnad1, Oxsm, Oxsr1, P2rx3, P2rx4, P2ry10, P3h1, P4ha1, P4ha2, Pa2g4, Pabir1,
Pabpc1, Pabpc4, Pacrg, Pacrgl, Pacsin2, Paf1, Pafah1b1, Pafah1b2, Pafah2, Pagr1a, Pagr1b, Paip2, Pak1ip1, Pak4, Palb2, Pals1, Pan3, Papss1, Paqr3, Pard3, Pard6b, Parg, Park7, Parl, Parn,
Parp11, Parp2, Parp3, Parp6, Pars2, Pate2, Patl1, Patz1, Paxx, Pbdc1, Pbk, Pbrm1, Pbx4, Pcbp1, Pcbp2, Pcca, Pcf11, Pcgf3, Pcgf5, Pcgf6, Pcid2, Pcif1, Pck2, Pcm1, Pcmt1,
Pcmtd2, Pcna, Pcnp, Pcnx3, Pcnx4, Pcx, Pcyt1a, Pdap1, Pdcd10, Pdcd11, Pdcd2, Pdcd2l, Pdcd5, Pdcd6, Pdcl, Pdhb, Pdia3, Pdia4, Pdik1l, Pdk1, Pdlim2, Pdlim5, Pdp1, Pdrg1, Pds5a,
Pdss1, Pdss2, Pdxp, Peak1, Peds1, Pef1, Pelp1, Pemt, Pepd, Per1, Pes1, Pet100, Pet117, Pex1, Pex10, Pex12, Pex14, Pex16, Pex19, Pex3, Pex6, Pex7, Pfas, Pfdn1, Pfdn2,
Pfdn5, Pfkfb2, Pfkfb3, Pfkm, Pgam1, Pgam5, Pgap3, Pggt1b, Pgls, Pglyrp2, Pgm2l1, Pgp, Phax, Phb1, Phb2, Pheta2, Phf12, Phf13, Phf14, Phf20l1, Phf23, Phf5a, Phf6, Phf7, Phf8,
Phip, Phkb, Phldb1, Phpt1, Phrf1, Phtf2, Pi4k2a, Pi4ka, Pi4kb, Pias1, Pias2, Pias3, Pias4, Picalm, Pick1, Pierce2, Piezo1, Piga, Pigb, Pigc, Pigg, Pigk, Pigm, Pigo, Pigp,
Pigq, Pigt, Pigu, Pigx, Pigyl, Pih1d1, Pih1d2, Pik3c3, Pik3ca, Pik3r1, Pik3r2, Pik3r3, Pim2, Pin4, Pinx1, Pip4k2a, Pip4k2b, Pip4k2c, Pip5k1a, Pisd, Pithd1, Pitpnb, Pitpnc1, Pitrm1, Pkd1,
Pkd2l2, Pkig, Pkmyt1, Pkn2, Pla2g12a, Plaa, Plagl2, Plbd2, Plcxd2, Pld3, Plec, Plekha1, Plekha3, Plekha4, Plekha5, Plekha8, Plekhg2, Plekhg5, Plekhj1, Plekhm1, Plgrkt, Plin3, Plk3, Plk4, Plod3,
Plpp5, Plrg1, Plscr1, Plscr3, Plxna4, Pmepa1, Pmis2, Pmm2, Pmpca, Pms1, Pnkd, Pnkp, Pno1, Pnpla2, Pnpla7, Pnpo, Poc1b, Poc5, Pofut1, Pofut2, Poglut1, Pola1, Pola2, Polb, Pold1,
Pold3, Poldip2, Poldip3, Pole3, Polg, Polh, Poli, Polk, Poln, Polq, Polr1a, Polr1b, Polr1d, Polr1e, Polr1f, Polr1h, Polr1has, Polr2a, Polr2b, Polr2c, Polr2d, Polr2e, Polr2g, Polr2h, Polr2j,
Polr2k, Polr2l, Polr2m, Polr3a, Polr3b, Polr3c, Polr3d, Polr3e, Polr3f, Polr3g, Polr3gl, Polr3h, Polr3k, Polrmt, Pom121, Pomgnt1, Pomp, Pomt1, Pop4, Pop7, Por, Pot1a, Ppan, Ppargc1b, Ppcdc,
Ppcs, Ppfia1, Ppfia3, Pphln1, Ppib, Ppif, Ppig, Ppih, Ppil3, Ppil4, Ppip5k1, Ppm1a, Ppm1b, Ppm1d, Ppme1, Ppox, Ppp1cb, Ppp1cc, Ppp1r11, Ppp1r12a, Ppp1r12b, Ppp1r12c, Ppp1r15a, Ppp1r15b, Ppp1r16a,
Ppp1r16b, Ppp1r21, Ppp1r8, Ppp2ca, Ppp2cb, Ppp2r1b, Ppp2r2d, Ppp2r3c, Ppp2r3d, Ppp2r5a, Ppp3cb, Ppp4c, Ppp4r1, Ppp4r2, Ppp4r3a, Ppp4r3b, Ppp5c, Ppp6c, Ppp6r1, Pprc1, Ppt1, Ppwd1, Pradc1, Prcc, Prdm15,
Prdm4, Prdx5, Preb, Prelid1, Prepl, Prex1, Prickle1, Prim2, Prkaa1, Prkab1, Prkab2, Prkacb, Prkag2, Prkar1b, Prkca, Prkcb, Prkch, Prkcsh, Prkn, Prkrip1, Prmt3, Prmt7, Prmt9, Prorp, Prpf18,
Prpf19, Prpf3, Prpf31, Prpf38a, Prpf39, Prpf4, Prpf40a, Prpf6, Prps1l3, Prpsap1, Prr13, Prr14, Prr3, Prrc2a, Prrg2, Prss36, Prss57, Psap, Psat1, Psd4, Psen1, Psen2, Psma1, Psma2, Psma3,
Psma4, Psma5, Psma6, Psma7, Psmb1, Psmb2, Psmb3, Psmb4, Psmb5, Psmb6, Psmb7, Psmb8, Psmc1, Psmc2, Psmc3, Psmc4, Psmc6, Psmd1, Psmd11, Psmd12, Psmd13, Psmd14, Psmd2, Psmd3, Psmd4,
Psmd5, Psmd7, Psmd8, Psmd9, Psme1, Psme3, Psme3ip1, Psme4, Psmf1, Psmg1, Psmg2, Psmg3, Psmg4, Psph, Pstpip1, Ptcd1, Ptcd2, Ptcd3, Ptdss2, Ptges3, Ptgr2, Ptp4a2, Ptpa, Ptpn1, Ptpn11,
Ptpn2, Ptpn22, Ptpn23, Ptpn9, Ptpra, Ptrh2, Pts, Pttg1ip, Puf60, Pum2, Pum3, Pura, Purb, Pus1, Pus3, Pus7l, Pwp1, Pwp2, Pwwp2b, Pwwp3a, Pycard, Pygl, Pygo2, Pym1, Pyroxd1,
Qars1, Qpctl, Qrich1, Qrsl1, Qtman, Qtrt2, R3hcc1, R3hdm1, Rab11a, Rab11fip3, Rab12, Rab13, Rab14, Rab18, Rab1b, Rab22a, Rab24, Rab2b, Rab30, Rab33b, Rab35, Rab3gap1, Rab3gap2, Rab5a, Rab5c,
Rab5if, Rab6a, Rab7, Rab8a, Rabac1, Rabggta, Rabggtb, Rabif, Rabl6, Rac1, Racgap1, Rack1, Rad17, Rad21, Rad23a, Rad23b, Rad51d, Rad52, Rad54l, Rad9a, Rad9b, Rae1, Rag1, Ralb, Ralbp1,
Ralgapa2, Ralgapb, Ralgds, Raly, Ramac, Ramacl, Ran, Ranbp1, Ranbp10, Ranbp2, Ranbp3, Ranbp6, Rangap1, Rap1b, Rapgef3, Rapgef6, Rarg, Rars1, Rars2, Rasal1, Rasgrp1, Rasgrp2, Rassf1, Rassf5, Rb1,
Rb1cc1, Rbak, Rbbp5, Rbbp6, Rbfa, Rbis, Rbks, Rbl1, Rbl2, Rbm17, Rbm18, Rbm19, Rbm22, Rbm25, Rbm27, Rbm33, Rbm34, Rbm38, Rbm39, Rbm42, Rbm43, Rbm45, Rbm48, Rbm4b, Rbm5,
Rbm6, Rbm7, Rbm8a, Rbmx, Rbsn, Rbx1, Rc3h2, Rcc1, Rcc1l, Rcc2, Rccd1, Rce1, Rchy1, Rcl1, Rcn2, Rcsd1, Rdh11, Rdh13, Rdh5, Rdm1, Recql4, Recql5, Reep4, Relb, Reps1,
Rer1, Rere, Resf1, Retreg2, Retreg3, Retsat, Rev1, Rev3l, Rex1bd, Rexo1, Rexo2, Rexo4, Rexo5, Rfc1, Rfc4, Rfesd, Rft1, Rfx1, Rfx5, Rfxank, Rgl1, Rgl2, Rgs19, Rhbdd1, Rhbdd2,
Rheb, Rhebl1, Rhoa, Rhoh, Rhot1, Rhot2, Rhpn2, Ric1, Ric8a, Ric8b, Rin3, Ring1, Rint1, Riok3, Ripk1, Ripk2, Rlf, Rmdn1, Rmdn3, Rmnd1, Rmnd5a, Rmnd5b, Rmp64, Rnaseh1, Rnaseh2a,
Rnf10, Rnf103, Rnf111, Rnf113a2, Rnf115, Rnf121, Rnf123, Rnf126, Rnf138, Rnf139, Rnf14, Rnf141, Rnf146, Rnf149, Rnf166, Rnf168, Rnf170, Rnf181, Rnf185, Rnf187, Rnf2, Rnf20, Rnf214, Rnf4, Rnf40,
Rnf41, Rnf44, Rnf5, Rnf6, Rnf7, Rnf8, Rnft1, Rngtt, Rnmt, Rnpc3, Rnps1, Ro60, Rock1, Rock2, Romo1, Rora, Rpa1, Rpap1, Rpe, Rpf1, Rpf2, Rpgrip1l, Rpia, Rpl10, Rpl11,
Rpl12, Rpl13a, Rpl14, Rpl15, Rpl18, Rpl21, Rpl22, Rpl22l1, Rpl23, Rpl24, Rpl26, Rpl27, Rpl27a, Rpl28, Rpl29, Rpl3, Rpl31, Rpl32, Rpl34, Rpl35, Rpl35a, Rpl36, Rpl37, Rpl38, Rpl4,
Rpl41, Rpl6, Rpl7l1, Rpl9, Rplp0, Rplp2, Rpn1, Rpn2, Rpp14, Rpp25l, Rpp30, Rprd1b, Rps11, Rps12, Rps13, Rps14, Rps15, Rps15a, Rps16, Rps17, Rps18, Rps19bp1, Rps2, Rps20, Rps21,
Rps23, Rps24, Rps26, Rps27, Rps27l, Rps28, Rps29, Rps3, Rps3a1, Rps5, Rps6, Rps6ka1, Rps6ka5, Rps6kb1, Rps6kb2, Rps6kc1, Rps7, Rps8, Rpsa, Rptor, Rpusd2, Rpusd4, Rragb, Rras, Rrm1,
Rrm2b, Rrn3, Rrp1, Rrp15, Rrp1b, Rrp36, Rrp7a, Rrp9, Rrs1, Rsbn1, Rsl1d1, Rsl24d1, Rspry1, Rsrc1, Rsrc2, Rsu1, Rtcb, Rtel1, Rtf2, Rtkn2, Rtn3, Rtn4ip1, Rttn, Rubcn, Rufy1,
Runx3, Rusf1, Ruvbl1, Rwdd1, Rwdd3, Rwdd4a, Rxrb, S100pbp, Saal1, Sac3d1, Sacm1l, Sacs, Sae1, Safb, Safb2, Samd7, Samd9l, Samm50, Samsn1, Sap30, Sap30bp, Sapcd2, Sar1a, Sar1b, Saraf,
Sarm1, Sarnp, Sars1, Sart1, Sart3, Sass6, Sat1, Satb1, Sav1, Saxo2, Saxo6, Saysd1, Sbds, Sbf1, Sbk1, Sc5d, Scaf1, Scaf11, Scaf4, Scaf8, Scai, Scamp3, Scamp4, Scarb2, Scfd1,
Scfd2, Scg2, Scnm1, Sco1, Sco2, Scp2, Scrib, Scrn3, Scyl1, Scyl3, Sdad1, Sdcbp, Sde2, Sdf4, Sdhaf3, Sdhaf4, Sdhb, Sdhd, Sec11c, Sec13, Sec16a, Sec22a, Sec22b, Sec23a, Sec23b,
Sec23ip, Sec24a, Sec24b, Sec24c, Sec31a, Sec61a1, Sec61g, Sec62, Secisbp2, Sel1l, Sele, Selenok, Selenoo, Selenos, Selplg, Sem1, Sema4b, Sema4d, Senp1, Senp2, Senp3, Senp5, Senp8, Sepsecs, Septin2,
Septin7, Septin9, Serac1, Serf2, Serhl, Serinc1, Serinc3, Serinc5, Serpina11, Serpinb6a, Serpinb9, Serpini1, Sesn2, Setd1a, Setd2, Setd3, Setd5, Setd6, Setd7, Setx, Sf3a1, Sf3a2, Sf3a3, Sf3b1, Sf3b2,
Sf3b3, Sf3b6, Sfmbt1, Sfr1, Sfswap, Sft2d1, Sft2d2, Sfxn1, Sfxn5, Sgf29, Sgk3, Sgo1, Sgo2, Sgpl1, Sgsm2, Sgta, Sh2b1, Sh3bp1, Sh3bp2, Sh3bp5, Sh3gl1, Sh3tc1, Sh3yl1, Sharpin, Shb,
Shcbp1, Shisa5, Shld1, Shld2, Shmt1, Shoc2, Shox2, Shprh, Shq1, Siae, Sidt2, Sigmar1, Sike1, Sil1, Sinhcaf, Sipa1, Sipa1l1, Sipa1l3, Sir2l1, Siral2, Sirt2, Sirt3, Sirt4, Sirt6, Sit1,
Ska3, Ski, Skic2, Skic8, Skp1, Skp2, Sla, Slain2, Slbp, Slc10a3, Slc12a6, Slc15a4, Slc16a1, Slc16a5, Slc1a5, Slc22a5, Slc25a1, Slc25a12, Slc25a16, Slc25a17, Slc25a19, Slc25a22, Slc25a23, Slc25a26, Slc25a32,
Slc25a38, Slc25a39, Slc25a4, Slc25a46, Slc25a51, Slc25a53, Slc26a6, Slc29a1, Slc2a3, Slc2a9, Slc30a5, Slc30a9, Slc31a1, Slc31a2, Slc33a1, Slc33a2, Slc35a1, Slc35a3, Slc35a4, Slc35a5, Slc35b1, Slc35b3, Slc35b4, Slc35c1, Slc35e1,
Slc35e2, Slc35g1, Slc35h1, Slc36a1, Slc38a6, Slc39a11, Slc39a13, Slc39a3, Slc39a6, Slc39a7, Slc39a9, Slc3a2, Slc43a2, Slc44a1, Slc45a4, Slc46a3, Slc49a4, Slc4a1ap, Slc4a2, Slc52a2, Slc5a6, Slc60a2b, Slc61a1, Slc66a3, Slc72a1,
Slc7a1, Slc7a11, Slc7a5, Slc7a6, Slc7a6os, Slc8b1, Slc9a5, Slc9a8, Slf1, Slirp, Slmap, Sltm, Slu7, Slx1b, Slx4, Slx4ip, Slx9, Smad5, Smad7, Smap1, Smap2, Smarca4, Smarcad1, Smarcal1, Smarcb1,
Smarcc1, Smarcd1, Smarcd2, Smc2, Smc3, Smc4, Smc5, Smchd1, Smcr8, Smdt1, Smg1, Smg6, Smg7, Smg8, Smg9, Smim10l1, Smim11, Smim12, Smim13, Smim14, Smim19, Smim26, Smim29, Smim30, Smim8,
Smn1, Smndc1, Smo, Smpd1, Smpd4, Sms, Smu1, Smyd2, Smyd4, Smyd5, Snap29, Snapc1, Snapc2, Snapc3, Snapc4, Snapin, Snd1, Snf8, Snip1, Snn, Snrk, Snrnp200, Snrnp25, Snrnp27, Snrnp35,
Snrnp40, Snrnp48, Snrnp70, Snrpa, Snrpa1, Snrpb2, Snrpc, Snrpd1, Snrpd2, Snrpd3, Snrpe, Snrpf, Sntb2, Snu13, Snupn, Snw1, Snx1, Snx11, Snx12, Snx13, Snx14, Snx15, Snx17, Snx19, Snx27,
Snx3, Snx32, Snx4, Snx5, Snx8, Socs4, Socs5, Socs6, Son, Sos1, Sox4, Sp100, Sp4, Spa17, Spag7, Spag9, Spast, Spata1, Spata13, Spata2, Spata7, Spc24, Spc25, Spcs2, Spdye4b,
Specc1l, Spg11, Spg21, Spg7, Sphk2, Spice1, Spink10, Spire2, Spns1, Spo11, Spop, Spopl, Spout1, Sppl2a, Sppl3, Spryd3, Spryd4, Spsb1, Spsb3, Sptan1, Sptbn1, Sptlc1, Spty2d1, Sqle, Sra1,
Srcap, Srebf1, Srfbp1, Srl, Srp14, Srp19, Srp68, Srp9, Srpk1, Srpra, Srprb, Srr, Srrd, Srrm1, Srrm2, Srrm3, Srsf1, Srsf10, Srsf11, Srsf2, Srsf9, Ss18l1, Ss18l2, Ssbp1, Ssbp2,
Ssbp3, Ssc4d, Ssmem1, Ssna1, Ssr1, Ssrp1, Sstr2, Ssu72, St13, St3gal2, St6galnac4, St7l, St8sia4, Stag1, Stam, Stam2, Stard3, Stard6, Stard7, Stard9, Stat3, Stat5a, Stau1, Stc1, Steap3,
Stip1, Stk11, Stk11ip, Stk16, Stk17b, Stk24, Stk25, Stk3, Stk32c, Stk38, Stk38l, Stk4, Stk40, Stoml1, Stoml2, Stra6, Stradb, Strap, Strip1, Strn3, Stx16, Stx18, Stx2, Stx8, Stxbp2,
Stxbp3, Stxbp4, Sub1, Sucla2, Suclg1, Suds3, Sufu, Sugp2, Sugt1, Sumo2, Sumo3, Supt16, Supt3, Supt4a, Supt5, Supt7l, Supv3l1, Surf1, Surf2, Surf6, Susd3, Susd6, Suz12, Svbp, Swt1,
Sympk, Synj2bp, Synrg, Sypl1, Sys1, Szrd1, Szt2, Tab1, Tab3, Tacc1, Tacc3, Taco1, Tada1, Tada2a, Tada3, Taf10, Taf11, Taf12, Taf13, Taf1a, Taf1b, Taf1c, Taf1d, Taf3, Taf4b,
Taf5, Taf5l, Taf7, Taf8, Taf9, Taldo1, Tamm41, Taok2, Taok3, Tapbp, Tapt1, Tarbp2, Tardbp, Tars2, Tars3, Tas1r1, Tas2r134, Tatdn1, Tatdn2, Tatdn3, Tax1bp1, Tax1bp3, Tbc1d13, Tbc1d14, Tbc1d15,
Tbc1d22a, Tbc1d22b, Tbc1d23, Tbc1d31, Tbc1d5, Tbc1d7, Tbc1d9b, Tbccd1, Tbcd, Tbck, Tbk1, Tbl2, Tbl3, Tbp, Tbpl1, Tbrg4, Tcaim, Tcea1, Tcea2, Tceanc2, Tcerg1, Tcf19, Tcf25, Tcf3, Tchp,
Tcof1, Tcp1, Tcta, Tctn3, Tdg, Tdp1, Tdrd3, Tdrd7, Tecpr2, Tecr, Tedc1, Tefm, Telo2, Tent2, Tent4a, Tent4b, Terf2, Terf2ip, Tesk1, Tesmin, Tespa1, Tex10, Tex14, Tex2, Tex261,
Tex30, Tfam, Tfap4, Tfb2m, Tfeb, Tfg, Tfip11, Tfpi, Tfpt, Tfrc, Tgds, Tgfbrap1, Tgif1, Tgs1, Tgtp1, Tgtp2, Thada, Thap1, Thap12, Thap2, Thap4, Thap7, Them4, Them6, Thg1l,
Thoc1, Thoc3, Thoc6, Thrap3, Thsd7b, Thumpd1, Thumpd3, Thyn1, Tial1, Ticam2, Tigar, Timcc, Timm10, Timm10b, Timm13, Timm21, Timm22, Timm23, Timm44, Timm50, Timm8b, Timm9, Timmdc1, Timp2, Tinf2,
Tiprl, Tjp3, Tkt, Tlcd1, Tlcd2, Tlcd3a, Tle6, Tlk1, Tlk2, Tln1, Tm2d2, Tm2d3, Tm7sf3, Tm9sf1, Tm9sf2, Tm9sf4, Tma16, Tmbim1, Tmc6, Tmcc1, Tmco1, Tmed1, Tmed10, Tmed2, Tmed3,
Tmed4, Tmed5, Tmed7, Tmed9, Tmem106b, Tmem106c, Tmem107, Tmem11, Tmem115, Tmem116, Tmem120b, Tmem123, Tmem127, Tmem128, Tmem129, Tmem131, Tmem147, Tmem161a, Tmem161b, Tmem167b, Tmem168, Tmem170b, Tmem175, Tmem183a, Tmem184b,
Tmem184c, Tmem186, Tmem19, Tmem191, Tmem198, Tmem201, Tmem203, Tmem208, Tmem209, Tmem214, Tmem216, Tmem217, Tmem219, Tmem220, Tmem222, Tmem223, Tmem229b, Tmem230, Tmem234, Tmem237, Tmem240, Tmem245, Tmem248, Tmem256, Tmem258,
Tmem260, Tmem267, Tmem39a, Tmem39b, Tmem43, Tmem59, Tmem60, Tmem62, Tmem65, Tmem68, Tmem69, Tmem70, Tmem80, Tmem87a, Tmem94, Tmem9b, Tmf1, Tmigd3, Tmpo, Tmsb10, Tmtc3, Tmub1, Tmub2, Tmx1, Tmx2,
Tmx3, Tmx4, Tnfaip1, Tnfaip8, Tnfaip8l1, Tnfrsf26, Tnfrsf9, Tnip1, Tnk2, Tnks, Tnks2, Tnpo2, Tnrc6a, Toe1, Togaram1, Tollip, Tomm20, Tomm22, Tomm40, Tomm40l, Tomm6, Tomm7, Tomm70a, Top3a, Top3b,
Topbp1, Tor1a, Tor1aip1, Tor1aip2, Tor1b, Tor2a, Tox4, Tpgs1, Tpgs2, Tpk1, Tpm3, Tpmt, Tpr, Tprkb, Tpt1, Tpx2, Tra2b, Trabd, Traf4, Traf6, Traf7, Trak2, Tram1, Trap1, Trappc1,
Trappc10, Trappc11, Trappc12, Trappc2b, Trappc2l, Trappc3, Trappc8, Trappc9, Trbv12-2, Trbv23, Trbv31, Trbv5, Trdmt1, Trdv2-2, Trex1, Trf, Triap1, Trib2, Trim21, Trim24, Trim25, Trim26, Trim27, Trim32, Trim34a,
Trim37, Trim41, Trim44, Trim45, Trim46, Trim65, Triobp, Trip11, Trip13, Trip4, Trir, Trit1, Trmo, Trmt1, Trmt10a, Trmt10c, Trmt112, Trmt13, Trmt1l, Trmt2a, Trmt44, Trmt5, Trmt6, Trmt61a, Trnt1,
Trp53, Trp53bp2, Trp53i11, Trp53inp1, Trp53rka, Trp53rkb, Trpc4ap, Trpm7, Trpm8, Trps1, Trrap, Trub1, Trub2, Tsc1, Tsc2, Tsc22d2, Tsc22d4, Tsen15, Tsen2, Tsfm, Tsg101, Tsga10, Tsn, Tsnax, Tsnaxip1,
Tspan32, Tspan4, Tspoap1, Tsr1, Tssc4, Tssk6, Tstd2, Ttbk2, Ttc13, Ttc17, Ttc21b, Ttc27, Ttc3, Ttc32, Ttc33, Ttc4, Ttc5, Ttf1, Tti1, Tti2, Ttk, Ttll11, Ttll12, Ttll13, Ttll4,
Ttll5, Tubb5, Tubd1, Tube1, Tubg1, Tubgcp2, Tubgcp3, Tubgcp5, Tubgcp6, Tufm, Tusc2, Tusc3, Tut4, Tut7, Tvp23b, Twf1, Twnk, Txlng, Txn1, Txn2, Txndc12, Txndc16, Txndc5, Txndc9, Txnip,
Txnl1, Txnl4a, Txnl4b, Txnrd1, Tyro3, Tysnd1, Tyw1, Tyw2, Tyw3, Tzmp1, U2af1, U2surp, Uap1, Uba1, Uba2, Uba3, Uba5, Uba52, Uba6, Ubac1, Ubac2, Ubald2, Ubap2, Ubap2l, Ubb,
Ubc, Ube2d1, Ube2d2a, Ube2d3, Ube2e2, Ube2e3, Ube2f, Ube2g1, Ube2g2, Ube2i, Ube2j2, Ube2l3, Ube2m, Ube2n, Ube2q1, Ube2v1, Ube2z, Ube3a, Ube3c, Ube4a, Ubl3, Ubl4a, Ubl5, Ubl7, Ublcp1,
Ubn1, Ubox5, Ubqln1, Ubqln4, Ubr1, Ubr2, Ubr4, Ubr7, Ubtd2, Ubxn2b, Ubxn4, Ubxn6, Ubxn7, Uchl5, Uck1, Uevld, Ufl1, Ufm1, Ufsp1, Uggt1, Uhmk1, Uhrf1, Uimc1, Ulbp1, Unc45a,
Unc50, Unc5cl, Unc93b1, Unk, Upf2, Upf3a, Uqcc1, Uqcc3, Uqcc4, Uqcr10, Uqcr11, Uqcrb, Uqcrc1, Uqcrc2, Uqcrfs1, Uqcrq, Urb2, Urgcp, Urm1, Urod, Uros, Use1, Usf1, Usf2, Uso1,
Usp10, Usp12, Usp16, Usp18, Usp19, Usp22, Usp28, Usp3, Usp30, Usp31, Usp32, Usp34, Usp39, Usp4, Usp42, Usp47, Usp48, Usp5, Usp8, Uspl1, Utp11, Utp15, Utp18, Utp20, Utp23,
Utp25, Utp3, Utp4, Utp6, Uvssa, Uxs1, Vac14, Vamp1, Vamp2, Vamp3, Vamp4, Vapa, Vars1, Vasp, Vcf1, Vcp, Vcpip1, Vcpkmt, Vdac1, Vdac2, Vdac3, Vgll1, Vgll4, Vhl, Vipas39,
Virma, Vkorc1, Vkorc1l1, Vma12, Vmac, Vmn1r4, Vmp1, Vpreb1a, Vps11, Vps13a, Vps13b, Vps13d, Vps18, Vps25, Vps26a, Vps26c, Vps28, Vps29, Vps33a, Vps33b, Vps35l, Vps37b, Vps39, Vps41, Vps4b,
Vps50, Vps51, Vps52, Vps53, Vps54, Vps72, Vps8, Vrk1, Vrk3, Vta1, Vti1a, Wac, Wars1, Wars2, Was, Wasf1, Washc1, Washc2, Washc3, Washc4, Washc5, Wbp1l, Wbp2, Wdcp, Wdfy1,
Wdfy2, Wdhd1, Wdr1, Wdr11, Wdr12, Wdr18, Wdr19, Wdr24, Wdr25, Wdr3, Wdr33, Wdr36, Wdr4, Wdr41, Wdr43, Wdr44, Wdr45, Wdr45b, Wdr48, Wdr5, Wdr53, Wdr5b, Wdr7, Wdr70, Wdr73,
Wdr74, Wdr75, Wdr76, Wdr77, Wdr81, Wdr83, Wdr83os, Wdr89, Wdr90, Wdsub1, Wee1, Wfdc3, Whr1, Wipf1, Wipf2, Wipi2, Wiz, Wnk1, Wrap53, Wrap73, Wrnip1, Wsb1, Wtap, Wwox, Xab2,
Xkr5, Xkr6, Xkr8, Xndc1, Xntrpc, Xpc, Xpnpep3, Xpo4, Xpo5, Xpo6, Xpo7, Xpot, Xrcc1, Xrcc2, Xrcc5, Xrcc6, Xrn1, Xrra1, Xtbd1, Xxylt1, Yae1d1, Yars1, Ybx1, Yeats4, Yif1a,
Yif1b, Yipf1, Yipf2, Yipf4, Yipf5, Yipf6, Yjefn3, Yju2, Yju2b, Ylpm1, Yme1l1, Ypel3, Ythdf1, Ythdf2, Ythdf3, Ywhag, Ywhaq, Ywhaz, Yy1, Zap70, Zbed3, Zbed4, Zbp1, Zbtb11, Zbtb14,
Zbtb17, Zbtb22, Zbtb24, Zbtb34, Zbtb37, Zbtb41, Zbtb43, Zbtb44, Zbtb45, Zbtb48, Zbtb49, Zbtb5, Zbtb6, Zbtb7a, Zbtb7b, Zc3h10, Zc3h13, Zc3h14, Zc3h15, Zc3h18, Zc3h3, Zc3h7a, Zc3hc1, Zcchc10, Zcchc17,
Zcchc7, Zcchc8, Zcchc9, Zcrb1, Zcwpw1, Zdhhc12, Zdhhc16, Zdhhc17, Zdhhc20, Zdhhc21, Zdhhc24, Zdhhc3, Zdhhc4, Zdhhc5, Zdhhc6, Zdhhc7, Zeb1, Zer1, Zfand2a, Zfand3, Zfas1, Zfc3h1, Zfp1, Zfp106, Zfp113,
Zfp141, Zfp142, Zfp146, Zfp148, Zfp160, Zfp189, Zfp212, Zfp213, Zfp217, Zfp219, Zfp235, Zfp24, Zfp251, Zfp26, Zfp260, Zfp263, Zfp267, Zfp277, Zfp280b, Zfp280c, Zfp281, Zfp329, Zfp335, Zfp341, Zfp35,
Zfp367, Zfp36l1, Zfp383, Zfp384, Zfp395, Zfp397, Zfp407, Zfp408, Zfp41, Zfp420, Zfp422, Zfp426, Zfp444, Zfp446, Zfp451, Zfp457, Zfp473, Zfp511, Zfp512, Zfp513, Zfp523, Zfp524, Zfp526, Zfp553, Zfp560,
Zfp566, Zfp568, Zfp574, Zfp580, Zfp592, Zfp593, Zfp597, Zfp598, Zfp606, Zfp607b, Zfp61, Zfp617, Zfp62, Zfp622, Zfp623, Zfp628, Zfp637, Zfp638, Zfp639, Zfp64, Zfp644, Zfp646, Zfp65, Zfp653, Zfp658,
Zfp661, Zfp664, Zfp668, Zfp672, Zfp688, Zfp691, Zfp692, Zfp696, Zfp7, Zfp703, Zfp706, Zfp707, Zfp708, Zfp712, Zfp715, Zfp729a, Zfp738, Zfp740, Zfp747, Zfp747l1, Zfp748, Zfp759, Zfp760, Zfp787, Zfp800,
Zfp810, Zfp82, Zfp84, Zfp846, Zfp865, Zfp866, Zfp87, Zfp882, Zfp90, Zfp91, Zfp933, Zfp94, Zfp949, Zfp954, Zfp956, Zfp959, Zfpl1, Zfpm1, Zfyve1, Zfyve16, Zfyve19, Zfyve26, Zfyve27, Zgpat, Zgrf1,
Zhx1, Zhx3, Zik1, Zkscan3, Zkscan5, Zkscan6, Zkscan8, Zmat2, Zmat5, Zmiz2, Zmpste24, Zmym1, Zmym4, Zmynd12, Zmynd19, Zmynd8, Znfx1, Zng1, Znhit1, Znhit3, Znhit6, Znrd2, Znrf3, Zpr1, Zranb1,
Zranb2, Zranb3, Zrsr2, Zscan12, Zscan2, Zscan20, Zscan21, Zscan25, Zswim8, Zswim9, Zup1, Zw10, Zwilch, Zwint, Zxdc, Zyg11b, Zzef1
